# spermine oxidase activity

Organism: Xenopus tropicalis
Source: Gene Ontology annotations
Aspect: molecular function
Evidence codes: IEA electronic annotation

Catalysis of the reaction: H2O + O2 + spermine = 3-aminopropanal + H2O2 + spermidine. Weak activity with N(1)-acetylspermine. The Arabidopsis thaliana enzyme converts norspermine to norspermidine.

Genes annotated directly (1):
- smox (spermine oxidase): enables, IEA

Identifier: GO:0052901
Parent terms: is a polyamine oxidase activity
